Gene set: Hyperlipoproteinemia type 2
Species: Homo sapiens
Database: Enrichr library Rare Diseases AutoRIF Gene Lists
Set type: genes associated with a disease
Resource: https://amp.pharm.mssm.edu/geneshot/

Genes (112):
ABCA1 ABCG1 ABCG5 ABCG8 ABO ACE ADA ADIPOQ ALOX15 ALOX5AP AMN AMT ANGPTL3 APOA1 APOA5 APOB APOBEC1 APOC2 APOC3 APOE ARC BAD BCR BOLL C2
C3 C7 CA2 CAD CAPS CCL2 CCR2 CD14 CD34 CD36 CD4 CD40 CETP CRP CYP3A4 CYP7A1 DBP EGF EGFR F2 FAS FH FURIN GPIHBP1 GPX1
HBA1 HMGCR HP ICAM1 IL10 ITCH KIT KY LCAT LDLR LDLRAP1 LIPA LIPC LMF1 LPA LPL LRP1 MAK MAL MIP MMP9 MTHFR MYC MYLIP NOS2
NOS3 NOTO NPC1L1 PALM PCSK9 PGF PIP PLTP POLE POMC PON1 PTS REN RHO SCARB1 SELE SLCO1B1 SMPD1 SORL1 SP1 SREBF2 SRI SST STAP1 TAT
TERT TF TFPI TG TLE5 TNF TRH TTPA TYR UBC VLDLR VWF
